# mitotic DNA replication checkpoint signaling

Organism: Nakaseomyces glabratus CBS 138
Source: Gene Ontology annotations
Aspect: biological process
Evidence codes: IEA electronic annotation

A signal transduction process that contributes to a mitotic DNA replication checkpoint.

Genes annotated directly: acts upstream of or within, IEA (8):
- CAGL0J07216g
- RAD53 (serine/threonine/tyrosine protein kinase RAD53)
- CAGL0L03410g
- CAGL0A03256g
- CAGL0F00451g
- CAGL0C00473g
- BMH1(B)
- CAGL0K00605g

Identifier: GO:0033314
Synonyms: mitotic cell cycle DNA replication checkpoint; mitotic DNA replication checkpoint; S-M checkpoint; S-M DNA replication checkpoint; signal transduction involved in S-M checkpoint
Parent terms: is a DNA replication checkpoint signaling; is a mitotic DNA integrity checkpoint signaling; is a mitotic G2/M transition checkpoint
